insulin-responsive compartment
Macaca mulatta, Gene Ontology annotations

A small membrane-bounded vesicle that releases its contents by exocytosis in response to insulin stimulation; the contents are enriched in GLUT4, IRAP and VAMP2.

Identifier: GO:0032593
Synonyms: GLUT4 storage compartment
Parent terms: is a secretory granule
Aspect: cellular component
Evidence codes: IBA biological aspect of ancestor; IEA electronic annotation

Genes annotated directly (5):
- RAB4A (RAB4A, member RAS oncogene family): is active in, IBA
- RAB14 (RAB14, member RAS oncogene family): is active in, IBA
- RAB10 (RAB10, member RAS oncogene family): located in, IEA
- SLC2A4 (solute carrier family 2 member 4): located in, IEA
- RAB4B (RAB4B, member RAS oncogene family): is active in, IBA
